Organism: Rattus norvegicus
Source: Rat Genome Database disease ontology annotations
Evidence codes: ISO sequence orthology; ISS sequence or structural similarity

Genes annotated directly (1):
- Large1 (LARGE xylosyl- and glucuronyltransferase 1): ISO from OMIM; ISO from ClinVar PMID:12966029; ISO PMID:12966029; 1 more

Disease: muscular dystrophy-dystroglycanopathy type B6
A congenital muscular dystrophy characterized by autosomal recessive inheritance of muscular dystrophy with mental retardation and structural brain abnormalities that has material basis in homozygous or compound heterozygous mutation in the LARGE gene on chromosome 22q12.
Identifier: DOID:0110637
Synonyms: congenital muscular dystrophy-dystroglycanopathy with impaired intellectual development, type B6; congenital muscular dystrophy-dystroglycanopathy with mental retardation, type B6; congenital muscular dystrophy, LARGE-related; congenital muscular dystrophy, type 1D; MDC1D; MDDGB6
Parent terms: is a autosomal recessive disease; is a muscular dystrophy-dystroglycanopathy type B; is a intellectual disability
